RPL36
Homo sapiens, Enrichr library BioPlex 2017

Set type: proteins that physically interact with the named protein or belong to its complex
Resource: http://bioplex.hms.harvard.edu/

Genes (11):
RPL28, KNOP1, PRDM5, MECP2, RPL37A, CNBP, PUM3, ZC3HAV1, GPATCH4, PES1, RPL30
